# phosphoenolpyruvate-protein phosphotransferase activity

Organism: Escherichia coli K-12
Source: Gene Ontology annotations
Aspect: molecular function
Evidence codes: EXP inferred from experiment; IBA biological aspect of ancestor; IDA direct assay; IEA electronic annotation; ISS sequence or structural similarity

Catalysis of the reaction: phosphoenolpyruvate + protein L-histidine = pyruvate + protein N(pi)-phospho-L-histidine.

Genes annotated directly (4):
- fryA (putative PTS multiphosphoryl transfer protein FryA): enables, IEA; ISS; IBA
- ptsP (phosphoenolpyruvate-protein phosphotransferase PtsP): enables, IDA PMID:10473571; IEA; IBA
- ptsA (putative PTS multiphosphoryl transfer protein PtsA): enables, IEA; ISS; IBA
- ptsI (PTS enzyme I): enables, EXP PMID:12705838; IEA; IBA

Identifier: GO:0008965
Parent terms: is a phosphotransferase activity, nitrogenous group as acceptor
